Idiopathic Generalized Epilepsy 18
Rattus norvegicus, Rat Genome Database disease ontology annotations

Identifier: DOID:9002486
Synonyms: EIG18
Parent terms: is a Idiopathic Generalized Epilepsy
Evidence codes: ISO sequence orthology

Genes annotated directly (1):
- Hcn4 (hyperpolarization activated cyclic nucleotide-gated potassium channel 4): ISO from OMIM; ISO from ClinVar PMID:23623143
